Organism: Homo sapiens
Source: Gene Ontology annotations
Aspect: biological process
Evidence codes: IMP mutant phenotype

Genes annotated directly (1):
- RFTN1 (raftlin, lipid raft linker 1): acts upstream of or within, IMP PMID:21266579

GO term: dsRNA transport
The directed movement of dsRNA, double-stranded ribonucleic acid, into, out of or within a cell, or between cells, by means of some agent such as a transporter or pore.
Identifier: GO:0033227
Parent terms: is a RNA transport
